microRNA set: positive regulation of hyaluronan biosynthetic process
Species: Homo sapiens
Database: miEAA, miRPathDB GO Biological process mature

microRNAs (1):
hsa-let-7a-5p
